membrane fusion (GO:0061025)
Caenorhabditis elegans, WormEnrichr library GO Biological Process 2018

Set type: genes annotated to a Gene Ontology biological process

Genes (20):
- acn-1 (Inactive angiotensin-converting enzyme-related protein)
- aff-1 (Cell fusion protein aff-1)
- C26D10.7 (Protein kinase domain-containing protein)
- ceh-16 (Homeobox protein engrailed-like ceh-16)
- drp-1 (Dynamin-1-like protein drp-1)
- eat-3 (Dynamin-like GTPase OPA1, mitochondrial)
- eff-1 (Protein kinase domain-containing protein)
- egl-13 (HMG box domain-containing protein;Transcription factor egl-13)
- egl-18 (Putative transcription factor egl-18)
- fer-1 (C2 domain-containing protein;Sperm vesicle fusion protein fer-1)
- fzo-1 (Transmembrane GTPase fzo-1)
- lin-39 (Homeobox protein lin-39)
- spe-10 (Palmitoyltransferase spe-10)
- spg-7 (AFG3-like protein spg-7)
- syx-3 (Putative syntaxin-3)
- ubxn-2 (SEP domain-containing protein;UBX domain-containing protein;UBX domain-containing protein 2)
- unc-71 (Disintegrin and metalloproteinase domain-containing protein unc-71)
- uso-1 (Uso1_p115_head domain-containing protein)
- vps-41 (Vacuolar protein sorting-associated protein 41 homolog)
- ymel-1 (ATP-dependent zinc metalloprotease YME1 homolog)
